GSX2 (GS homeobox 2)
Homo sapiens, ChEA3 tissue library, retina

Content: genes co-expressed with the factor in samples of this tissue

Co-expressed genes (300):
TPRN, CYP27A1, TYR, LRRN2, TMEM255A, SLC45A2, SFRP5, PLTP, TMEM151A, GPR143, CBX3P7, PTK2B, MFRP, SLC29A4, TSPAN10, SLC4A2, LIPE, KLK11, PMEL, LHFPL6, SCARB1, CDKN1C, HACL2, ST3GAL4, PLCD1,
PRSS33, ABCB9, SERPINF2, ERF, CLDN19, CRISPLD1, DAAM2, MYRF, CDH3, UNC13D, TMEM98, SLC5A6, ACOX2, BAIAP2, TMEM205, BTC, ASPG, TMEM51, CPZ, NAGLU, ACY1, TNFRSF14, PRDM16, SOSTDC1, BMF,
HAND2, RENBP, CSF1R, ITPKB, RPRM, PPFIBP2, ZNF511-PRAP1, TTLL4, PDPN, PSKH1, DUSP4, TOM1, SLC19A1, SEMA4A, CYB5R2, STIM1, LRCOL1, OCA2, TMEM139, TMEM109, SHISA5, PIP5K1C, DIPK1A, IL17RE, ATP13A1,
SLC16A8, TMEM125, SOX10, PLD5, ABCA2, ENTPD8, LGALS3BP, CLCN2, ABHD4, AC007325.2, KCNQ4, GSTP1, IGFALS, VPS18, RFTN1, RDH5, TMEM86A, PAK4, AKT2, SNTA1, FCGRT, BAIAP2L2, SLC2A1, PRMT6, TM7SF2,
PTH, REEP5, INPP5K, GDF1, IL17RD, PTGDS, KLHDC8B, TMEM191B, FAM178B, DPP7, CERS1, TSKU, RP11-3K24.1, CYP2W1, HIGD2A, RPL37P15, TSPAN15, GAS2L1P1, LARGE2, ASAP3, SLC16A14, FOLR1, FAAH, SMIM1, SPNS1,
TMEM191A, RGS14, HLA-U, KATNA1, PYGM, COL8A2, CRB3, GSTK1, ABR, SLC24A5, NHERF1, SPNS2, AC093787.1, ABHD14B, CD276, IFTAP, CDO1, COL9A3, ZMYND15, CST3, CHADL, ALG12, LDHAL6EP, LMF1, SLC26A7,
BMP7, PRKCQ, NANOS1, SPNS3, SLC7A8, COQ8B, TCEA1P3, CA9, TSC22D4, PRAP1, MRPS18A, PAK6, SLC13A3, UPK3A, NYX, ATRAID, GULP1, SLC30A10, DNAJC4, ADAD2, TRIM47, TPD52L1, TREX1, TMEM147, CDK18,
ADRA2C, NLRX1, NUDT14, RAB38, ASB12, CHID1, VGLL4, CPVL, SIRT2, TEX2, FAM174B, SLC22A8, SLC35D3, EPB41L4B, ALDH3B1, FAM234A, SSNA1, STX8P1, CD79B, CNPY3, TEX264, GPAA1, G6PC3, SLC2A12, SNRPGP3,
DENND1C, PLXNB3, LRRC20, SERPINF1, CDHR5, PODNL1, LCN12, DHCR7, ZDHHC1, MITF, RAPSN, FZD8, FLRT3, AC005682.6, TXNDC11, NOG, NPC2, MAN1C1, AC090505.5, ARAF, NPAS1, DOK7, ARMC8P1, PHETA2, PEX11G,
NMRK2, AQP11, CTC-435M10.3, PGR, RTKN, SPG21, ERMN, MAN2A1, CYTL1, XXBAC-BPG181B23.6, KLHL22, PGAM2, TMEM179B, CABCOCO1, CLTRN, NTNG1, ISOC2, CA4, DVL3, ADAMTSL4, ITGB4, NCCRP1, C17orf107, OR51E2, IDH2,
ECHDC3, SCT, ABCD1, SLC4A4, DHRSX, PIGS, DHRS3, SMARCE1P5, FIS1, SELENOW, PLEKHG6, FGFRL1, RUSF1, LINC03040, SPATA20, SLC35E4, RILP, SYTL3, CLIC6, GHDC, TMEM35B, TMEM164, EEF1DP1, CIC, MOCS1,
TMEM235, HSD17B2, TUBB4A, ANAPC2, ARHGEF3, PI4K2A, BBLN, DCPS, ALDH4A1, LCN10, ZBED3, TUBA8, ZSWIM5P2, GLMP, AMIGO3, MPDU1, CCNO, CYB561D2, CCDC159, WDR81, AGTRAP, AQP1, ADAMTSL2, SGK1, SELENBP1
